sorting endosome
Xenopus laevis, Gene Ontology annotations

A multivesicular body surrounded by and connected with multiple tubular compartments with associated vesicles.

Identifier: GO:0097443
Parent terms: is a endosome
Aspect: cellular component
Evidence codes: IDA direct assay

Genes annotated directly (1):
- rab5c.L (RAB5C, member RAS oncogene family L homeolog): located in, IDA PMID:24403139
